Organism: Homo sapiens
Source: MSigDB 2026.2.Hs, BioCarta pathways

Members (22):
PTGIS, CYP2J2, PTGES, PTGER1, PTGER3, TBXA2R, PTGS1, ALOX5AP, PTGFR, EPHX1, PLCB1, PTGS2, EPHX2, ALOX5, PTGIR, PLA2G4A, HPGDS, CYSLTR2, CYSLTR1, PTGER2, TBXAS1, PTGER4

Gene set: BIOCARTA_EICOSANOID_PATHWAY
Eicosanoid Metabolism
